Organism: Dictyostelium discoideum
Source: Gene Ontology annotations
Aspect: biological process
Evidence codes: IEA electronic annotation

Genes annotated directly (1):
- DDB_G0289755 (hypothetical protein): involved in, IEA

GO term: intracellular cholesterol transport
The directed movement of cholesterol, cholest-5-en-3-beta-ol, within cells.
Identifier: GO:0032367
Parent terms: is a cholesterol transport; is a intracellular sterol transport
